citrate transmembrane transporter activity
Macaca mulatta, Gene Ontology annotations

Enables the transfer of citrate, 2-hydroxy-1,2,3-propanetricarboxylate, from one side of a membrane to the other.

Identifier: GO:0015137
Parent terms: is a tricarboxylic acid transmembrane transporter activity
Child terms with annotated genes: citrate secondary active transmembrane transporter activity (1)
Aspect: molecular function
Evidence codes: IBA biological aspect of ancestor; IEA electronic annotation

Genes annotated directly (5):
- SFXN5 (sideroflexin 5): enables, IBA
- SLC13A2 (solute carrier family 13 member 2): enables, IEA
- SLC13A3 (solute carrier family 13 member 3): enables, IBA
- SLC13A5 (solute carrier family 13 member 5): enables, IEA; IBA
- SLC35G1 (solute carrier family 35 member G1): enables, IEA

Further genes annotated to more specific terms (1):
SLC25A1
